Organism: Homo sapiens
Source: Alliance of Genome Resources disease annotations
Evidence codes: IAGP association of genotype and phenotype; IEA electronic annotation

Associated genes (1):
- SCN3B (sodium voltage-gated channel beta subunit 3): implicated, IAGP | implicated via orthology, IEA based on Scn3b (Mmu)

Disease: Brugada syndrome 7
A Brugada syndrome that has material basis in heterozygous mutation in the SCN3B gene on chromosome 11q24.
Identifier: DOID:0110224
Synonyms: BRGDA7; SCN3B-RELATED CONDITION
Parent terms: is a Brugada syndrome; is a familial atrial fibrillation; is a autosomal dominant disease
